decreased spleen B cell follicle size
Mus musculus, Mouse Genome Informatics, Mammalian Phenotype annotations of single-gene genotypes

smaller than normal size of the B cell follicles in the spleen

Identifier: MP:0014348
Synonyms: reduced splenic B cell follicle size; small spleen B lymphocyte follicles
Parent terms: is a abnormal spleen B cell follicle size

Genes whose perturbation gives this phenotype (7):
- Akap13 (A kinase anchor protein 13): Akap13<tm1Segj>/Akap13<+> PMID:19211510
- Gimap5 (GTPase, IMAP family member 5): Gimap5<m1Btlr>/Gimap5<m1Btlr> PMID:20190135
- Stk4 (serine/threonine kinase 4): Stk4<tm1.1Kina>/Stk4<tm1.1Kina> PMID:19339990
- Rras2 (RAS oncogene related 2): Rras2<Gt(OST361011)Lex>/Rras2<Gt(OST361011)Lex> PMID:19561613; Rras2<Gt(OST361011)Lex>/Rras2<+> PMID:19561613
- Prkcz (protein kinase C, zeta): Prkcz<tm1Jmos>/Prkcz<tm1Jmos> PMID:11684013
- Tcirg1 (T cell, immune regulator 1, ATPase, H+ transporting, lysosomal V0 protein A3): Tcirg1<tm1Utku>/Tcirg1<tm1Utku> PMID:15294947
- Abcc4 (ATP-binding cassette, sub-family C member 4): Abcc4<tm1Kruh>/Abcc4<tm1Kruh> PMID:17210706
